Organism: Homo sapiens
Source: Harmonizome dataset DisGeNET Gene-Disease Associations
Set type: disease
Association: gene-disease associations curated from genetic association studies
Measurement: genetic association by data aggregation from genome-wide association and other genetic association studies

Genes (123):
- ABL1 (ABL proto-oncogene 1, non-receptor tyrosine kinase)
- ALG8 (ALG8 alpha-1,3-glucosyltransferase)
- ALX3 (ALX homeobox 3)
- AMER1 (APC membrane recruitment protein 1)
- ANOS1 (anosmin 1)
- ASXL1 (ASXL transcriptional regulator 1)
- ATAD1 (ATPase family AAA domain containing 1)
- ATP6V1A (ATPase H+ transporting V1 subunit A)
- BCOR (BCL6 corepressor)
- BHLHA9 (basic helix-loop-helix family member a9)
- BLTP1 (bridge-like lipid transfer protein family member 1)
- BRPF1 (bromodomain and PHD finger containing 1)
- CCBE1 (collagen and calcium binding EGF domains 1)
- CCDC22 (CCC complex scaffolding subunit CCDC22)
- CDC42 (cell division cycle 42)
- CDH3 (cadherin 3)
- CDK13 (cyclin dependent kinase 13)
- CHD7 (chromodomain helicase DNA binding protein 7)
- CHN1 (chimerin 1)
- CNTN1 (contactin 1)
- COG1 (component of oligomeric golgi complex 1)
- COL11A1 (collagen type XI alpha 1 chain)
- COL25A1 (collagen type XXV alpha 1 chain)
- COL3A1 (collagen type III alpha 1 chain)
- CRLF1 (cytokine receptor like factor 1)
- DCHS1 (dachsous cadherin-related 1)
- DPM1 (dolichyl-phosphate mannosyltransferase subunit 1, catalytic)
- DSE (dermatan sulfate epimerase)
- DUSP6 (dual specificity phosphatase 6)
- DYM (dymeclin)
- ECEL1 (endothelin converting enzyme like 1)
- EED (embryonic ectoderm development)
- ERCC6 (ERCC excision repair 6, chromatin remodeling factor)
- EZH2 (enhancer of zeste 2 polycomb repressive complex 2 subunit)
- FAT4 (FAT atypical cadherin 4)
- FGF17 (fibroblast growth factor 17)
- FGF8 (fibroblast growth factor 8)
- FGFR1 (fibroblast growth factor receptor 1)
- FGFR2 (fibroblast growth factor receptor 2)
- FGFR3 (fibroblast growth factor receptor 3)
- FLVCR1 (FLVCR choline and heme transporter 1)
- GLI3 (GLI family zinc finger 3)
- GNRH1 (gonadotropin releasing hormone 1)
- GNRHR (gonadotropin releasing hormone receptor)
- GORAB (golgin, RAB6 interacting)
- H1-4 (H1.4 linker histone, cluster member)
- HOXD13 (homeobox D13)
- HS6ST1 (heparan sulfate 6-O-sulfotransferase 1)
- HUWE1 (HECT, UBA and WWE domain containing E3 ubiquitin protein ligase 1)
- IGF1 (insulin like growth factor 1)
- ITCH (itchy E3 ubiquitin protein ligase)
- KDM5B (lysine demethylase 5B)
- KIF15 (kinesin family member 15)
- KISS1 (KiSS-1 metastasis suppressor)
- KISS1R (KISS1 receptor)
- KLHL7 (kelch like family member 7)
- KRT9 (keratin 9)
- LGI4 (leucine rich repeat LGI family member 4)
- MAFB (MAF bZIP transcription factor B)
- MAGEL2 (MAGE family member L2)
- MAP3K7 (mitogen-activated protein kinase kinase kinase 7)
- MED12 (mediator complex subunit 12)
- MEGF8 (multiple EGF like domains 8)
- MYBPC1 (myosin binding protein C1)
- MYH3 (myosin heavy chain 3)
- MYO9A (myosin IXA)
- NAA10 (N-alpha-acetyltransferase 10, NatA catalytic subunit)
- NALCN (sodium leak channel, non-selective)
- NEK9 (NIMA related kinase 9)
- NOD2 (nucleotide binding oligomerization domain containing 2)
- NSMF (NMDA receptor synaptonuclear signaling and neuronal migration factor)
- NUP88 (nucleoporin 88)
- NXN (nucleoredoxin)
- ORC1 (origin recognition complex subunit 1)
- ORC4 (origin recognition complex subunit 4)
- OSGEP (O-sialoglycoprotein endopeptidase)
- PAX2 (paired box 2)
- PCGF2 (polycomb group ring finger 2)
- PEX2 (peroxisomal biogenesis factor 2)
- PEX5 (peroxisomal biogenesis factor 5)
- PHGDH (phosphoglycerate dehydrogenase)
- PIEZO2 (piezo type mechanosensitive ion channel component 2)
- PIGL (phosphatidylinositol glycan anchor biosynthesis class L)
- PLOD2 (procollagen-lysine,2-oxoglutarate 5-dioxygenase 2)
- POR (cytochrome p450 oxidoreductase)
- PQBP1 (polyglutamine binding protein 1)
- PRDM5 (PR/SET domain 5)
- PRG4 (proteoglycan 4)
- PROK2 (prokineticin 2)
- PROKR2 (prokineticin receptor 2)
- RAB23 (RAB23, member RAS oncogene family)
- ROR2 (ROR family WNT receptor 2)
- RPL10 (ribosomal protein L10)
- SATB2 (SATB homeobox 2)
- SETBP1 (SET binding protein 1)
- SKI (SKI proto-oncogene)
- SLC26A2 (solute carrier family 26 member 2)
- SLC29A3 (solute carrier family 29 member 3)
- SMAD4 (SMAD family member 4)
- SMS (spermine synthase)
- SNX14 (sorting nexin 14)
- SPART (spartin)
- SPRY4 (sprouty RTK signaling antagonist 4)
- STAC3 (SH3 and cysteine rich domain 3)
- STRA6 (signaling receptor and transporter of retinol STRA6)
- TAC3 (tachykinin precursor 3)
- TACR3 (tachykinin receptor 3)
- TBX15 (T-box transcription factor 15)
- TBX2 (T-box transcription factor 2)
- TCTN3 (tectonic family member 3)
- TGDS (TDP-glucose 4,6-dehydratase)
- TGFBR1 (transforming growth factor beta receptor 1)
- TGFBR2 (transforming growth factor beta receptor 2)
- TLN2 (talin 2)
- TNNI2 (troponin I2, fast skeletal type)
- TNNT3 (troponin T3, fast skeletal type)
- TP63 (tumor protein p63)
- TPM2 (tropomyosin 2)
- WDR11 (WD repeat domain 11)
- WDR73 (WD repeat domain 73)
- WIPI2 (WD repeat domain, phosphoinositide interacting 2)
- ZC4H2 (zinc finger C4H2-type containing)
- ZNF469 (zinc finger protein 469)

Set: Congenital Camptodactyly
Link: https://www.disgenet.org/browser/0/1/0/C0685409
